# basic amino acid transport

Organism: Pseudomonas aeruginosa PAO1
Source: Gene Ontology annotations
Aspect: biological process
Evidence codes: IDA direct assay

The directed movement of basic amino acids, amino acids with a pH above 7, into, out of or within a cell, or between cells, by means of some agent such as a transporter or pore.

Genes annotated directly (1):
- oprD (porin D): involved in, IDA PMID:2118530

Further genes annotated to more specific terms (1):
arcD

Identifier: GO:0015802
Parent terms: is a amino acid transport
Child terms with annotated genes: basic amino acid transmembrane transport (1)
